GO0030857 negative regulation of epithelial cell differentiation
Rattus norvegicus, miEAA, miRWalk GO mature

microRNAs (7):
- rno-miR-15a-5p
- rno-miR-16-5p
- rno-miR-200a-3p
- rno-miR-200b-3p
- rno-miR-200c-3p
- rno-miR-322-5p
- rno-miR-429
